nitric oxide catabolic process
Pseudomonas aeruginosa PAO1, Gene Ontology annotations

The chemical reactions and pathways resulting in the breakdown of nitric oxide, nitrogen monoxide (NO), a colorless gas only slightly soluble in water.

Identifier: GO:0046210
Synonyms: nitric oxide breakdown; nitric oxide catabolism; nitric oxide degradation
Parent terms: is a catabolic process; is a nitric oxide metabolic process
Aspect: biological process
Evidence codes: IBA biological aspect of ancestor

Genes annotated directly (1):
- fhp (flavohemoprotein): involved in, IBA
